Organism: Mus musculus
Source: Enrichr library Allen Brain Atlas
Set type: genes expressed above or below the brain average in a brain structure
Resource: http://www.brain-map.org/

Up-regulated or higher (301):
Neil3, Eif4ebp1, Lipc, Urb1, Gpa33, Lsm6, Septin8, ZNF282, Lin7a, Bmp1, Lat, Rassf3, Cd300ld, Zfp37, Cwf19l1, Lca5l, Fzd9, Htr3a, Rab17, Cip2a, Exosc10, AKR1C4, Dusp6, Bcor, Fosb,
Mertk, Orc6, Rdm1, Syt16, Gck, Efcab6, Adrb1, Antxr2, Nckap1l, Sema3g, Vip, Fbxl14, Hilpda, Mageh1, Nr4a1, Ncapg, Dtx4, Uba1, Slc17a2, Npbwr1, Tmem45a, Bcdin3d, Chchd5, Met, Atoh8,
Tnnc1, CXORF56, Gml, Duox1, Osgep, Lipn, Nlk, Cldn23, Hps6, Itprid1, Las1l, Clp1, Cdca3, Gpc6, Cort, Ifi35, Gsc2, Mcm9, C17ORF53, Lrrc8b, Ms4a7, Parp16, Gpat2, Mapk4, Sesn2,
Wdr83, Dhps, Drd3, Crppa, C14ORF79, Dctn6, Pkhd1, Stard8, Ablim3, CYP4F2, Gsto2, Fhit, Gprasp3, Plekha4, Heatr5a, Wdr62, Oip5, Plpp2, Filip1, Abhd14a, Rnf146, Abtb2, Lmtk2, Fzd1, Kif27,
Ankrd44, Mrpl55, Ccn1, Fbxw11, Treml2, Il17ra, Cdk15, Ppp1r14d, Mboat2, Cdkn1a, Pilrb1, Kcnh3, Nol4, Dach2, Blvrb, Ube2l6, Pdzrn3, Ptk2, Haus3, Sil1, Mphosph6, Ccnt1, Hpgds, Rragd, Tmprss11e,
Fst, Rasgef1c, Kbtbd4, Ccdc18, Bmpr1b, TAS2R41, C2ORF70, Ckmt2, Dhh, Ccdc14, Slc4a11, Camp, DEFB116, Immp2l, Ndufaf3, Hdx, Abcb7, C1ORF106, ZNF416, Hoxd10, Papolb, Rbp2, Nr2c2ap, Tmem198, C11ORF68,
Tyrp1, Tomm40, Osgin2, Fbxo43, Habp2, Zbtb45, Dmrt2, TAS2R16, Gnaz, Tes, Zswim3, Hivep3, Lpp, C19ORF40, Ddx19a, Depdc1a, Tmem167, Krt79, Lipg, Nmrk2, Edn2, Tdg, Plekho2, Ptgfrn, Acer3,
Ovgp1, Acer1, Dcaf1, Dcc, Dnajb13, Hoxa7, Kbtbd12, CLEC18B, Esm1, Fgf6, Ubtd2, Arpp19, Pck1, Kif2c, Dclre1b, Rnaseh1, Birc7, Enc1, Pgk2, Nars2, Minpp1, Slc9a5, Id2, Prr9, Rgmb,
Clcnkb, Tmem164, Lpar6, Gadd45b, S1pr4, Cldn14, Mxd1, Crybb1, Sp6, Gnrhr, Baz1a, Mylk3, Tmem45b, Gins2, Igfbp6, Il13, Angptl1, Egr2, Sowaha, Hoxd12, LOC101929327, Nop2, C2ORF80, Igfn1, Dact2,
Large1, Ltk, Cbr3, Clock, Alkbh7, Opn1sw, Tsga10ip, Frmd6, Cdh19, Cyp26b1, Prex1, Smtnl1, Utp25, Polr2h, Or52h1, Tgm4, Krt35, Xab2, Acrv1, Nrk, Cd7, Gipc1, Septin1, Ninj2, Per3,
Gpr33, Esyt3, Cela2a, Flvcr1, Smpdl3b, Fam124a, Fzd3, Pla2g2e, Wnt10a, Adora2a, Dydc1, Pak5, Nmd3, Acap1, Ppp1r37, Ulbp1, Sinhcaf, C3ORF58, Procr, Sbno1, Man1a2, Pdcd1lg2, Egln1, Krt1, Nmi,
Grhpr, Pop1, Hoxc12, Gabrr1, Trp53i11, Ibsp, Myl2, Asf1a, Eid2, Ctu1, Gca, Cd14, Prr3, Tg, Bcl2l14, Slc36a2, Egr3, Dennd1c, Prkd1, C17ORF50, B3galnt2, Npnt, Zdhhc8, Pak6, Noc4l,
C1ORF210

Down-regulated or lower (300):
Abhd3, Ache, Acsl6, Actb, Adh5, Adprh, Akt1, Aldoa, Aldoc, Aplp1, Apoe, Arhgef10, Arhgef17, Arl1, Arl2, Arl8a, Arrb1, Arrdc3, Dok1, Asb15, Atp11a, Atp13a5, Atp1a2, Atp1a4, Atp2b3,
Atp5mc3, Atp5pb, Atp6ap2, Atp6v0b, Atp6v0c, Atp6v0e2, Atp8b2, Aurkaip1, Baz1b, Baz2a, Bbs2, Bcan, Bcl3, Bivm, Bltp1, Bnipl, Bzw1, C11ORF73, C16ORF62, C19ORF66, C19ORF81, C20ORF194, C20ORF27, C6ORF136, Ca2,
Cacna2d2, Canx, Caprin1, Catsper3, Ccdc6, Ccdc81, Cct2, Cct4, Cct7, Cd81, Cdk18, Celf4, Cfdp1, Chchd10, Cherp, Chid1, Clcn6, Cldn11, Clstn3, Cmtm5, Cntfr, Cntn2, Col16a1, Cope, Copz2,
Creb5, Cryab, Csde1, Ctsd, CTSV, Daam1, Daam2, Dcaf11, Dctn2, Ddx24, Dmac2, Dnajc18, Dnajc9, Dock9, Dop1a, Dpysl3, Dync1i1, Ech1, Ecsit, Eif3a, Eif4g2, Elovl6, Ephb1, Eps15, Exosc5,
Fa2h, Fam120a, FAM127C, Fastk, Flii, Flnb, Fnbp1, Frmd4b, Fsd1, G3bp2, Gabrb1, Galns, Gc, Gbx1, Gfra1, Gjc3, Gnl3l, Golga7, Gorasp1, Got2, Gpr37, Gpr37l1, Gprc5b, Gsn, Gspt2,
Gtf3c1, Gusb, Habp4, Haghl, Heatr5b, Hgd, Higd1b, Hp1bp3, Hs6st2, Hspa4l, Icam1, Igfbp7, Ik, Inpp5b, Isyna1, Itm2b, Itpk1, Jam3, Kazn, Kbtbd11, KIAA0100, KIAA0930, Klhdc2, Klhdc8a, Klhl36,
Klhl5, Klhl7, Kndc1, Krt26, Lbx1, Lhx9, Limk2, Lpar1, Lrp11, Lrpap1, Lypd3, Maged1, Magee1, Map2k6, Mapre3, Mgrn1, Mmachc, Mobp, Mog, Mrm2, Mag, Mvk, Naca, Nbas, Ncam1,
Ncs1, Nde1, Ndrg1, Ndrg2, Ndufa6, Ndufb10, Ndufb7, Ndufb8, Ndufs3, Ndufv1, Nfasc, Ngdn, Nicn1, Noc3l, Npc1, Npr2, Nsf, Ogdh, Olfml1, Olig1, Osbpl9, Pacc1, Pacs2, Paip2, Pak2,
Pdgfrb, Pdxk, Pgm1, Phc3, Phlda1, Pik3c2b, Pip4p1, Pja2, Plekhh1, Plp1, Pnkd, Ppp1r13b, Ppp2r5b, Mbp, Prr18, Psmb11, Psmb5, Ptgr2, Puf60, Qdpr, Qki, Rab11b, Rab14, Rab9, Rad21,
Ranbp10, Rap1gap, Rassf2, Rbm4, Rcn2, Rgs7, Rnf13, Snurf, Rpl17, Rpl23, Rpl24, Rpl26, Rpl28, Rpl4, Rps27a, Rps28, Rtkn, Ryr3, S100a16, Sdad1, Sdhb, Sec61g, Selenop, Sema6d, Sez6l2,
Sf3a1, Sf3a3, Sgk1, Slc25a10, Slc25a11, Slc8a3, Slco3a1, Sms, Snrpn, Sos2, Spock2, Spon1, Spr, Sqstm1, St8sia1, Stip1, Sun1, Taf6, Tafa5, TAZ, Me1, Timm13, Tmem186, Tmem63a, Tnfaip6,
Tnni1, Tnrc6a, Tppp3, Tpst2, Tpt1, Trabd, Trap1, Trpm2, Tslp, Tspan13, Ttc1, TUBA3E, Tubb2b, Ube2o, Ubn2, Umps, Utp6, Vdac3, Wdfy3, Wdr1, Whrn, Wscd1, Zfp280c, Zfp598, Zmat2

Set: Posterior parietal association areas, layer 1
